CDC42BPG (CDC42 binding protein kinase gamma)
Homo sapiens, KEA3, ARCHS4.coexp library

Content: genes co-expressed with the kinase across public RNA-seq samples

Co-expressed genes (300):
ACTN4, ADAM15, ADCY6, AGRN, AKT1, ALDH3B2, ALS2CL, ANAPC2, ANO9, AP1M2, AP1S1, APH1A, AQP3, ARF3, ARFGAP1, ARHGEF16, ARHGEF34P, ARHGEF5, ARRDC1, ATN1, ATP1A1, ATP2C2, ATP8B1, B3GNT3, B4GALNT3,
BAG6, BAIAP2L1, BCAM, BCAR1, BCL9L, BICDL2, BLTP2, CAMSAP3, CANT1, CAPN1, CAPN15, CAPN9, CASKIN2, CASZ1, CBLC, CDC42BPB, CDC50B, CDH1, CDH3, CDS1, CELSR1, CELSR2, CENPB, CEP170B, CERS2,
CGN, CHMP4B, CKMT1A, CLDN3, CLDN7, CLTB, CLUH, CMTM4, CNKSR1, CNNM4, CNOT12, COL17A1, CORO1B, CPSF1, CRACR2B, CRYBG2, CTNNA1, CTNND1, CYB561, DAB2IP, DAG1, DDR1, DGCR2, DNM2, DSC2,
DSG2, DSP, DUS1L, DVL1, DVL3, EEIG1, EHF, EIF4G1, ELF3, ELMO3, ENTPD2, EPCAM, EPHB4, EPN3, EPPK1, EPS8L1, EPS8L2, ERBB3, ERF, ESRP1, ESRP2, ESRRA, EVPL, F11R, FAM120A,
FASN, FBRSL1, FKBP4, FLNB, FOXA1, FOXP4, FUT3, FXYD3, GAK, GALNT3, GANAB, GATA3, GCN1, GIPC1, GJB3, GNA11, GNB2, GPR107, GRHL2, GRHL3, GSE1, HDGF, HID1, HNRNPUL2-BSCL2, HR,
HSPB1, IGSF3, INF2, INPPL1, INTS1, IRF6, ITGB4, ITPR3, JAG2, JPT2, JUP, KDM5C, KIAA1671, KIF1C, KIFC2, KLF5, KRT18, KRT19, KRT8, KRT80, LAMA5, LLGL2, LRP5, LSR, LYPD3,
MAL2, MARK2, MGAT4B, MICALL2, MINK1, MISP, MLPH, MOGS, MROH1, MROH6, MST1R, MTA1, MUC1, MUC20, MYH14, MYO1C, MYO1D, MYO5B, NACC1, NCOR2, NECTIN1, NECTIN2, NECTIN4, NET1, NFE2L1,
NHERF1, NHSL3, NIBAN2, NUMA1, P4HB, PAK4, PCDH1, PCNX3, PERP, PFKL, PGAP6, PHRF1, PIEZO1, PKD1P1, PKP1, PKP3, PLCB3, PLEC, PLEKHA6, PLEKHA7, PLXNB1, PLXNB2, PPDPF, PPL, PPP1R13L,
PPP1R16A, PRKCSH, PROM2, PRR12, PRR15, PRR15L, PRRC2A, PRSS22, PRSS8, PTPA, PTPRF, PTPRU, PWWP2B, RAB1B, RAB25, RAD23B, RAI1, RAPGEFL1, RARG, RBBP8NL, RBM47, REPIN1, RHBDF1, RHOD, RHOV,
RHPN1, RIPK4, RPS6KA4, RRBP1, RXRA, S100P, SACK1E, SACK1H, SAPCD2, SCAF1, SCNN1A, SCNN1B, SCRIB, SEC16A, SEMA3F, SEMA4B, SEPTIN9, SERINC2, SH3GLB2, SHROOM3, SIPA1L3, SLC12A7, SLC25A10, SLC27A4, SLC2A4RG,
SLC44A4, SLC9A1, SLC9A2, SMARCD2, SMG5, SNX33, SOWAHB, SPDEF, SPINT1, SPINT2, SPTBN2, SREBF1, SREBF2, SSH3, ST14, ST6GALNAC1, STARD10, TAOK2, TBC1D9B, TEAD3, TINAGL1, TJP2, TJP3, TMC4, TMEM132A,
TMEM184A, TMEM259, TMEM54, TMEM63B, TNRC18, TNS4, TPRN, TRAF4, TRAF7, TRIM28, TRIM29, TRPM4, TSPAN1, TSPAN15, U2AF2, ULK1, UPF1, VAV2, VWA1, WWC1, ZBTB7B, ZDHHC5, ZMIZ2, ZNF512B, ZNF664
